Relations of Homo sapiens CD24 in curated interaction databases, through Pathway Commons

CD24 interacts with FGR (BioGRID/HPRD) [PMID 8753773]; LYN (IntAct/BioGRID/HPRD) [PMID 8753773, 22731636]; MAPK1 (IntAct) [PMID 22731636]; MAPK3 (IntAct) [PMID 22731636]; NPM1 (BioGRID) [PMID 25600590]; RARA (BioGRID) [PMID 25600590]; SELP (BioGRID/HPRD) [PMID 9129046].